microRNA set: ACUUGAG
Species: Mus musculus
Database: miEAA, miRBase Seed family mature

microRNAs (1):
- mmu-miR-547-5p
